Organism: Xenopus laevis
Source: Gene Ontology annotations
Aspect: molecular function
Evidence codes: IEA electronic annotation

Genes annotated directly (1):
- mc2r.L: enables, IEA

GO term: corticotropin receptor activity
Combining with corticotropin to initiate a change in cell activity.
Identifier: GO:0004978
Synonyms: ACTH receptor activity; adrenocorticotropic hormone receptor activity; adrenocorticotropin receptor activity
Parent terms: is a melanocortin receptor activity; is a neuropeptide receptor activity
